Therapeutic Target Database, literature-reported target

Drugs by highest clinical status
Investigative: [3H]estradiol-17beta-glucuronide (modulator)

Function: Mediates the Na(+)-independent uptake of organic anions such as 17-beta-glucuronosyl estradiol, taurocholate, triiodothyronine (T3), leukotriene C4, dehydroepiandrosterone sulfate (DHEAS), methotrexate and sulfobromophthalein (BSP). Involved in the clearance of bile acids and organic anions from the liver.
Synonyms: Solute carrier organic anion transporter family member 1B3; Solute carrier family 21 member 8; SLC21A8; Organic anion-transporting polypeptide 8; Organic anion transporter 8; OATP8; OATP1B3; OATP-8; Liver-specific organic anion transporter 2; LST2; LST-2
Gene: SLCO1B3
Target: Liver organic anion transporter 2 (SLCO1B3)
